RNA cap binding
Xenopus laevis, Gene Ontology annotations

Binding to a 7-methylguanosine (m7G) group or derivative located at the 5' end of an RNA molecule.

Identifier: GO:0000339
Parent terms: is a RNA binding
Child terms with annotated genes: RNA 7-methylguanosine cap binding (6); mRNA cap binding (3)
Aspect: molecular function
Evidence codes: IEA electronic annotation

Genes annotated directly: enables, IEA (7):
larp1.L, larp1.S, larp1b.L, larp1b.S, ncbp1.L, ncbp1.S, ncbp2.L

Further genes annotated to more specific terms (6):
ago2.L, ncbp3.L, dcps.L, ago2.S, ncbp3.S, eif3d.S
